Organism: Homo sapiens
Source: Enrichr library Rummagene signatures
Set type: gene sets mined from supplementary tables of open-access papers
Resource: https://rummagene.com/

Labelled up (59):
ARHGAP9, CAPG, CD2, CD24, CD81, CELF2, CORO1A, CRIP1, CSNK1D, CYB5A, DDIT4, ECM1, ENO3, EPHX1, ETS1, GM2A, HACD3, HADH, HNRNPLL, IRF8, ITGAV, ITM2C, LRRC8C, MAPRE2, MCL1,
MKNK2, MYH9, MYO1C, NCF4, NHERF1, NKG7, OSBPL9, PDLIM2, PDZK1IP1, PLIN2, PPM1B, PSMB8, RAC2, RAMP1, RCSD1, RGS16, S100A10, S100A4, S100A6, SAMHD1, SERINC3, SH3BGRL, SLC2A14, SLC2A3, SNX18,
STK10, TGFBR1, TIAM1, TNFRSF4, TNK2, VIM, XCL1, XCL2, ZNF260

Set: PMC3485261-pone.0046600.s008.docx-0-MARSON FOXP3 TARGETS UP
Study: PMC3485261
